Organism: Rattus norvegicus
Source: Alliance of Genome Resources disease annotations
Evidence codes: IEA electronic annotation

Associated genes (1):
- Rbpj (recombination signal binding protein for immunoglobulin kappa J region): implicated via orthology, IEA based on RBPJ (Hsa)

Disease: Adams-Oliver syndrome 3
An Adams-Oliver syndrome that has material basis in heterozygous mutation in the RBPJ gene on chromosome 4p15.2.
Identifier: DOID:0061179
Synonyms: AOS3; RBPJ-related condition
Parent terms: is a autosomal dominant disease; is a Adams-Oliver syndrome
